Curated Gene Ontology annotations of one organism
Evidence codes: ISS sequence or structural similarity

NADH dehydrogenase (ubiquinone) activity (molecular function, GO:0008137)
- MT-ND4L (NADH-ubiquinone oxidoreductase chain 4L): enables, ISS

mitochondrial inner membrane (cellular component, GO:0005743)
- MT-CYB (Cytochrome b): located in, ISS
- MT-ND4L: located in, ISS

respiratory chain complex I (cellular component, GO:0045271)
- MT-ND4L: part of, ISS

Organism: Muntiacus vuquangensis
